Set: sensory perception of touch (GO:0050975)
Species: Caenorhabditis elegans
Database: WormEnrichr library GO Biological Process 2018
Set type: genes annotated to a Gene Ontology biological process

Genes (14):
lin-10, mec-1, mec-10, mec-12, mec-14, mec-15, mec-18, mec-2, mec-4, mec-5, mec-6, mec-7, mec-9, pkc-1
